Organism: Sus scrofa
Source: Gene Ontology annotations
Aspect: molecular function
Evidence codes: IBA biological aspect of ancestor; IEA electronic annotation; ISS sequence or structural similarity

Genes annotated directly (1):
- GULO: enables, IEA; ISS; IBA

GO term: L-gulonolactone oxidase activity
Catalysis of the reaction: L-gulono-1,4-lactone + O2 = L-xylo-hex-3-ulonolactone + H2O2.
Identifier: GO:0050105
Parent terms: is a oxidoreductase activity, acting on the CH-OH group of donors, oxygen as acceptor
